ECT2 (Homo sapiens): relations recorded in curated interaction databases

ECT2 interacts with AAAS (BioGRID) [PMID 31586073]; AAR2 (BioGRID) [PMID 31586073]; AATF (BioGRID) [PMID 31586073]; ABCA13 (BioGRID) [PMID 31586073]; ABCD1 (BioGRID) [PMID 31586073]; ABCD3 (BioGRID) [PMID 22990118, 31586073]; ABCF1 (BioGRID) [PMID 31586073]; ABCG2 (BioGRID) [PMID 31586073]; ABLIM1 (BioGRID) [PMID 31586073]; ABR (BioGRID) [PMID 22990118]; ACADVL (BioGRID) [PMID 31586073]; ACCS (BioGRID) [PMID 31586073]; ACIN1 (BioGRID) [PMID 31586073]; ACLY (BioGRID) [PMID 31586073]; ACSL1 (BioGRID) [PMID 22990118]; ACSL3 (BioGRID) [PMID 31586073]; ACTC1 (BioGRID) [PMID 31586073]; ACTN1 (BioGRID) [PMID 31586073]; ACTN2 (BioGRID) [PMID 31586073]; ACTN3 (BioGRID) [PMID 31586073]; ACTN4 (BioGRID) [PMID 31586073]; ACTR1B (BioGRID) [PMID 31586073]; ACTR2 (BioGRID) [PMID 31586073]; ACTR3 (BioGRID) [PMID 31586073]; ADGRF3 (BioGRID) [PMID 31586073].
ECT2 interacts with AFAP1 (BioGRID) [PMID 31586073]; AGBL3 (BioGRID) [PMID 31586073]; AGGF1 (BioGRID) [PMID 22990118]; AGPS (BioGRID) [PMID 31586073]; AHCYL1 (BioGRID) [PMID 22990118]; AHNAK (BioGRID) [PMID 31586073]; AHNAK2 (BioGRID) [PMID 31586073]; AHSA1 (BioGRID) [PMID 35271311]; AHSG (BioGRID) [PMID 31586073]; AIFM1 (BioGRID) [PMID 31586073]; AKAP8L (BioGRID) [PMID 31586073]; ALDH1B1 (BioGRID) [PMID 22990118]; ALDH3A2 (BioGRID) [PMID 31586073]; ALDOC (BioGRID) [PMID 31586073]; ALPG (BioGRID) [PMID 31586073]; ALPP (BioGRID) [PMID 31586073]; ALYREF (BioGRID) [PMID 31586073]; ANLN (BioGRID) [PMID 31586073]; ANXA2 (BioGRID) [PMID 31586073]; AP2B1 (BioGRID) [PMID 31586073]; AP2M1 (BioGRID) [PMID 31586073]; AP3S1 (BioGRID) [PMID 22990118]; APBA1 (BioGRID) [PMID 33961781]; APOBEC3B (BioGRID) [PMID 31586073]; ARF4 (BioGRID) [PMID 31586073].
ECT2 interacts with ARF6 (BioGRID) [PMID 31586073]; ARGLU1 (BioGRID) [PMID 31586073]; ARHGAP21 (BioGRID) [PMID 31586073]; ARHGAP35 (BioGRID) [PMID 18642445]; ARHGEF17 (BioGRID) [PMID 31586073]; ARID1A (BioGRID) [PMID 22990118]; ARIH1 (IntAct/BioGRID) [PMID 27565346, 28514442, 33961781]; ARL1 (BioGRID) [PMID 31586073]; ARL6IP4 (BioGRID) [PMID 31586073]; ARPC2 (BioGRID) [PMID 31586073]; ARPC3 (BioGRID) [PMID 31586073]; ARPC4 (BioGRID) [PMID 31586073]; ASPM (BioGRID) [PMID 31586073]; ATAD3A (BioGRID) [PMID 31586073]; ATAD3B (BioGRID) [PMID 31586073]; ATF1 (BioGRID) [PMID 31586073]; ATP2A1 (BioGRID) [PMID 31586073]; ATP2A2 (BioGRID) [PMID 22990118, 31586073]; ATP5F1A (BioGRID) [PMID 31586073]; ATP5F1C (BioGRID) [PMID 31586073]; ATP5PO (BioGRID) [PMID 31586073]; ATP6V0D1 (BioGRID) [PMID 31586073]; ATXN2L (BioGRID) [PMID 31586073]; AURKB (BioGRID) [PMID 31586073]; BAG2 (BioGRID) [PMID 31586073].
ECT2 interacts with BANF1 (BioGRID) [PMID 31586073]; BASP1 (BioGRID) [PMID 31586073]; BCAM (BioGRID) [PMID 31586073]; BCLAF1 (BioGRID) [PMID 31586073]; BIVM (BioGRID) [PMID 31586073]; BLM (BioGRID) [PMID 32929379]; BOD1L1 (BioGRID) [PMID 31586073]; BRD9 (BioGRID) [PMID 31586073]; BRF1 (BioGRID) [PMID 31586073]; BRIX1 (BioGRID) [PMID 31586073]; BST2 (BioGRID) [PMID 31586073]; BYSL (BioGRID) [PMID 31586073]; C1QBP (BioGRID) [PMID 31586073]; C1orf35 (BioGRID) [PMID 31586073]; C2orf42 (BioGRID) [PMID 22990118]; C4BPA (BioGRID) [PMID 31586073]; C7orf50 (BioGRID) [PMID 31586073]; CACTIN (BioGRID) [PMID 31586073]; CACYBP (BioGRID) [PMID 31586073]; CALM1 (BioGRID) [PMID 31586073]; CALM2 (BioGRID) [PMID 31586073]; CALM3 (BioGRID) [PMID 31586073]; CALML3 (BioGRID) [PMID 31586073]; CAND1 (BioGRID) [PMID 22990118]; CAPN1 (BioGRID) [PMID 22990118].
ECT2 interacts with CAPN2 (BioGRID) [PMID 22990118]; CAPRIN1 (BioGRID) [PMID 31586073]; CAPZA1 (BioGRID) [PMID 22990118, 31586073]; CAPZA2 (BioGRID) [PMID 31586073]; CAPZB (BioGRID) [PMID 31586073]; CAV1 (BioGRID) [PMID 31586073]; CAVIN1 (BioGRID) [PMID 31586073]; CCDC47 (BioGRID) [PMID 22990118]; CCDC91 (BioGRID) [PMID 22990118]; CCT4 (BioGRID) [PMID 31586073]; CD109 (BioGRID) [PMID 31586073]; CD19 (BioGRID) [PMID 22990118]; CD44 (BioGRID) [PMID 31586073]; CD55 (BioGRID) [PMID 31586073]; CD59 (BioGRID) [PMID 31586073]; CD6 (BioGRID) [PMID 33961781]; CDC42 (BioGRID) [PMID 32929379]; CDC5L (IntAct/BioGRID) [PMID 20467437, 31586073]; CDCA8 (BioGRID) [PMID 31586073]; CDH1 (IntAct/DIP/BioGRID) [PMID 21886810, 22750944]; CDK1 (BioGRID/HPRD) [PMID 16247472]; CDK11A (BioGRID) [PMID 31586073]; CDK5 (BioGRID) [PMID 22990118]; CDKN2A (BioGRID) [PMID 31586073]; CEBPZ (BioGRID) [PMID 31586073].
ECT2 interacts with CENPV (BioGRID) [PMID 31586073]; CEP135 (BioGRID) [PMID 31586073]; CEP164 (BioGRID) [PMID 31586073]; CEP170 (BioGRID) [PMID 31586073]; CEP55 (BioGRID) [PMID 31586073]; CFAP20 (BioGRID) [PMID 31586073]; CFL1 (BioGRID) [PMID 22990118, 31586073]; CFL2 (BioGRID) [PMID 31586073]; CHCHD3 (BioGRID) [PMID 22990118, 31586073]; CHERP (BioGRID) [PMID 31586073]; CHST10 (BioGRID) [PMID 22990118]; CIR1 (BioGRID) [PMID 31586073]; CIT (BioGRID) [PMID 31586073]; CKAP4 (BioGRID) [PMID 22990118, 31586073]; CLTC (BioGRID) [PMID 31586073]; CLTCL1 (BioGRID) [PMID 31586073]; CMYA5 (BioGRID) [PMID 31586073]; CNIH4 (BioGRID) [PMID 31586073]; CNTNAP4 (BioGRID) [PMID 31586073]; COBL (BioGRID) [PMID 31586073]; COIL (BioGRID) [PMID 31586073]; COL5A1 (BioGRID) [PMID 31586073]; COL5A2 (BioGRID) [PMID 31586073]; COMMD4 (BioGRID) [PMID 31586073]; COPA (BioGRID) [PMID 31586073].
ECT2 interacts with COPE (BioGRID) [PMID 22990118, 31586073]; COPG2 (BioGRID) [PMID 22990118, 31586073]; CORO1B (BioGRID) [PMID 31586073]; CORO1C (BioGRID) [PMID 31586073]; CORO2A (BioGRID) [PMID 31586073]; CORO6 (BioGRID) [PMID 31586073]; CPS1 (BioGRID) [PMID 31586073]; CPSF2 (BioGRID) [PMID 22990118]; CPSF4 (BioGRID) [PMID 22990118]; CPSF7 (BioGRID) [PMID 31586073]; CS (BioGRID) [PMID 31586073]; CSNK1A1 (BioGRID) [PMID 31586073]; CSNK1A1L (BioGRID) [PMID 31586073]; CSTB (BioGRID) [PMID 22990118]; CTBP1 (BioGRID) [PMID 22990118]; CTBP2 (BioGRID) [PMID 22990118]; CTDP1 (BioGRID) [PMID 31586073]; CTNNA1 (IntAct/DIP) [PMID 22750944]; CTNNA3 (BioGRID) [PMID 31586073]; CTNNB1 (BioGRID) [PMID 31586073]; CTSA (BioGRID) [PMID 31586073]; CTTN (BioGRID) [PMID 31586073]; CUX1 (BioGRID) [PMID 22990118]; CWF19L2 (BioGRID) [PMID 31586073]; CYC1 (BioGRID) [PMID 22990118].
ECT2 interacts with DAPK2 (BioGRID) [PMID 31586073]; DBN1 (BioGRID) [PMID 31586073]; DCAF16 (BioGRID) [PMID 22990118]; DDX17 (BioGRID) [PMID 31586073]; DDX20 (BioGRID) [PMID 31586073]; DDX21 (BioGRID) [PMID 31586073]; DDX23 (BioGRID) [PMID 31586073]; DDX28 (BioGRID) [PMID 31586073]; DDX46 (BioGRID) [PMID 31586073]; DDX5 (BioGRID) [PMID 31586073]; DDX50 (BioGRID) [PMID 31586073]; DDX56 (BioGRID) [PMID 31586073]; DES (BioGRID) [PMID 31586073]; DHX15 (BioGRID) [PMID 31586073]; DHX30 (BioGRID) [PMID 31586073]; DHX36 (BioGRID) [PMID 31586073]; DHX8 (BioGRID) [PMID 31586073]; DHX9 (BioGRID) [PMID 31586073]; DIO3 (BioGRID) [PMID 31586073]; DKC1 (BioGRID) [PMID 31586073]; DNAH9 (BioGRID) [PMID 31586073]; DNAJA2 (BioGRID) [PMID 31586073]; DNAJC10 (BioGRID) [PMID 31586073]; DOP1B (BioGRID) [PMID 31586073]; DSG2 (BioGRID) [PMID 31586073].
ECT2 interacts with DSP (BioGRID) [PMID 31586073]; DST (BioGRID) [PMID 31586073]; DUS3L (BioGRID) [PMID 31586073]; DYNC1H1 (BioGRID) [PMID 31586073]; DYNC1I2 (BioGRID) [PMID 22990118]; DYNLL1 (BioGRID) [PMID 31586073]; EEF1G (BioGRID) [PMID 31586073]; EFTUD2 (BioGRID) [PMID 31586073]; EGLN3 (BioGRID) [PMID 26972000]; EIF1AD (BioGRID) [PMID 33961781]; EIF3A (BioGRID) [PMID 31586073]; EIF3CL (BioGRID) [PMID 31586073]; EIF3H (BioGRID) [PMID 31586073]; EIF3M (BioGRID) [PMID 31586073]; EIF4A1 (BioGRID) [PMID 31586073]; EIF4A2 (BioGRID) [PMID 22990118, 31586073]; EIF5B (BioGRID) [PMID 22990118, 31586073]; EIF6 (BioGRID) [PMID 22990118]; ELAVL1 (BioGRID) [PMID 31586073]; ELOA (BioGRID) [PMID 22990118]; ELOC (BioGRID) [PMID 22990118]; EMG1 (BioGRID) [PMID 31586073]; EPB41L5 (BioGRID) [PMID 31586073]; EPPK1 (BioGRID) [PMID 31586073]; EPRS1 (BioGRID) [PMID 31586073].
ECT2 interacts with ERAL1 (BioGRID) [PMID 22990118]; ERBIN (BioGRID) [PMID 31586073]; ERH (BioGRID) [PMID 31586073]; ERLIN2 (BioGRID) [PMID 31586073]; ESR1 (IntAct/BioGRID) [PMID 31527615]; ESYT2 (BioGRID) [PMID 22990118]; ETFA (BioGRID) [PMID 31586073]; EXOC3L4 (BioGRID) [PMID 31586073]; EXOSC9 (BioGRID) [PMID 31586073]; F2RL2 (HPRD) [PMID 15254234]; FAM120A (BioGRID) [PMID 31586073]; FAM161B (BioGRID) [PMID 31586073]; FAM83B (BioGRID) [PMID 31586073]; FAM83H (BioGRID) [PMID 31586073]; FANCM (BioGRID) [PMID 22990118]; FAP (BioGRID) [PMID 31586073]; FARP1 (BioGRID) [PMID 31586073]; FASN (BioGRID) [PMID 31586073]; FAXC (BioGRID) [PMID 33961781]; FBL (BioGRID) [PMID 31586073]; FBLL1 (BioGRID) [PMID 31586073]; FHL3 (BioGRID) [PMID 22990118]; FLII (BioGRID) [PMID 31586073]; FLNA (BioGRID) [PMID 22990118, 31586073]; FLNB (BioGRID) [PMID 31586073].
ECT2 interacts with FLNC (BioGRID) [PMID 31586073]; FLOT1 (BioGRID) [PMID 31586073]; FLOT2 (BioGRID) [PMID 31586073]; FMR1 (BioGRID) [PMID 31586073]; FOLR1 (BioGRID) [PMID 31586073]; FOXM1 (IntAct/BioGRID) [PMID 25609649]; FTL (BioGRID) [PMID 33961781]; FUS (BioGRID) [PMID 31586073]; FXR2 (BioGRID) [PMID 31586073]; FYN (BioGRID) [PMID 31586073]; G3BP1 (BioGRID) [PMID 31586073]; G3BP2 (BioGRID) [PMID 31586073]; GAL3ST4 (BioGRID) [PMID 31586073]; GALK1 (BioGRID) [PMID 22990118]; GALNT2 (BioGRID) [PMID 31586073]; GEMIN4 (BioGRID) [PMID 31586073]; GFAP (BioGRID) [PMID 31586073]; GFM1 (BioGRID) [PMID 31586073]; GGN (BioGRID) [PMID 22990118]; GIGYF2 (BioGRID) [PMID 31586073]; GKAP1 (IntAct/BioGRID) [PMID 27173435]; GLB1 (BioGRID) [PMID 31586073]; GNA11 (BioGRID) [PMID 31586073]; GNAI1 (BioGRID) [PMID 31586073]; GNAI2 (BioGRID) [PMID 31586073].
ECT2 interacts with GNAI3 (BioGRID) [PMID 31586073]; GNAL (BioGRID) [PMID 31586073]; GNAO1 (BioGRID) [PMID 31586073]; GNAS (BioGRID) [PMID 31586073]; GNAT3 (BioGRID) [PMID 31586073]; GNB1 (BioGRID) [PMID 31586073]; GNB2 (BioGRID) [PMID 31586073]; GNB3 (BioGRID) [PMID 31586073]; GNB4 (BioGRID) [PMID 31586073]; GNG12 (BioGRID) [PMID 31586073]; GPATCH4 (BioGRID) [PMID 31586073]; GPRC5A (BioGRID) [PMID 31586073]; GPSM2 (IntAct/BioGRID) [PMID 26496610]; GRB2 (IntAct) [PMID 17474147]; GSN (BioGRID) [PMID 31586073]; GSTK1 (BioGRID) [PMID 31586073]; GTF2I (BioGRID) [PMID 31586073]; GTF3C5 (BioGRID) [PMID 22990118]; GTPBP4 (BioGRID) [PMID 31586073]; H1-1 (BioGRID) [PMID 31586073]; H1-10 (BioGRID) [PMID 31586073]; H1-3 (BioGRID) [PMID 31586073]; H1-4 (BioGRID) [PMID 31586073]; H1-5 (BioGRID) [PMID 31586073]; H1-6 (BioGRID) [PMID 31586073].
ECT2 interacts with H2AC11 (BioGRID) [PMID 31586073]; H2AC13 (BioGRID) [PMID 31586073]; H2AC15 (BioGRID) [PMID 31586073]; H2AC16 (BioGRID) [PMID 31586073]; H2AC17 (BioGRID) [PMID 31586073]; H2AC21 (BioGRID) [PMID 31586073]; H2AZ1 (BioGRID) [PMID 31586073]; H2BC1 (BioGRID) [PMID 31586073]; H2BC11 (BioGRID) [PMID 31586073]; H2BC20P (BioGRID) [PMID 31586073]; H3-5 (BioGRID) [PMID 31586073]; H4C1 (BioGRID) [PMID 31586073]; H4C11 (BioGRID) [PMID 31586073]; H4C12 (BioGRID) [PMID 31586073]; H4C13 (BioGRID) [PMID 31586073]; H4C14 (BioGRID) [PMID 31586073]; H4C15 (BioGRID) [PMID 31586073]; H4C16 (BioGRID) [PMID 31586073]; H4C2 (BioGRID) [PMID 31586073]; H4C3 (BioGRID) [PMID 31586073]; H4C4 (BioGRID) [PMID 31586073]; H4C5 (BioGRID) [PMID 31586073]; H4C6 (BioGRID) [PMID 31586073]; H4C7 (BioGRID) [PMID 31586073]; H4C8 (BioGRID) [PMID 31586073].
ECT2 interacts with H4C9 (BioGRID) [PMID 31586073]; HACL1 (BioGRID) [PMID 31586073]; HADHA (BioGRID) [PMID 31586073]; HADHB (BioGRID) [PMID 31586073]; HEATR1 (BioGRID) [PMID 31586073]; HLA-C (BioGRID) [PMID 31586073]; HMGA1 (BioGRID) [PMID 31586073]; HNRNPA0 (BioGRID) [PMID 31586073]; HNRNPA1 (BioGRID) [PMID 31586073]; HNRNPA1L2 (BioGRID) [PMID 31586073]; HNRNPA2B1 (BioGRID) [PMID 31586073]; HNRNPA3 (BioGRID) [PMID 31586073]; HNRNPC (BioGRID) [PMID 22990118, 31586073]; HNRNPCL2 (BioGRID) [PMID 31586073]; HNRNPD (BioGRID) [PMID 31586073]; HNRNPF (BioGRID) [PMID 31586073]; HNRNPH2 (BioGRID) [PMID 31586073]; HNRNPK (BioGRID) [PMID 31586073]; HNRNPL (BioGRID) [PMID 31586073]; HNRNPM (BioGRID) [PMID 31586073]; HNRNPR (BioGRID) [PMID 31586073]; HNRNPU (BioGRID) [PMID 31586073]; HNRNPUL1 (BioGRID) [PMID 31586073]; HOXA3 (BioGRID) [PMID 31586073]; HOXB9 (BioGRID) [PMID 22990118].
ECT2 interacts with HSD17B10 (BioGRID) [PMID 31586073]; HSD17B4 (BioGRID) [PMID 31586073]; HSP90AA5P (BioGRID) [PMID 31586073]; HSP90AB1 (BioGRID) [PMID 31586073]; HSP90AB2P (BioGRID) [PMID 31586073]; HSP90AB4P (BioGRID) [PMID 31586073]; HSP90B1 (BioGRID) [PMID 31586073]; HSPA4L (BioGRID) [PMID 31586073]; HSPA7 (BioGRID) [PMID 31586073]; HSPB1 (BioGRID) [PMID 31586073]; HSPD1 (BioGRID) [PMID 31586073]; IARS1 (BioGRID) [PMID 31586073]; IGF2BP1 (BioGRID) [PMID 31586073]; IGF2BP2 (BioGRID) [PMID 31586073]; IGF2BP3 (BioGRID) [PMID 31586073]; ILF2 (BioGRID) [PMID 31586073]; ILF3 (BioGRID) [PMID 31586073]; ILK (BioGRID) [PMID 31586073]; ILVBL (BioGRID) [PMID 22990118]; IMMT (BioGRID) [PMID 22990118, 31586073]; IMPDH2 (BioGRID) [PMID 31586073]; INA (BioGRID) [PMID 31586073]; INCENP (BioGRID) [PMID 31586073]; INF2 (BioGRID) [PMID 31586073]; IPO5 (BioGRID) [PMID 31586073].
ECT2 interacts with IPO7 (BioGRID) [PMID 31586073]; IPO9 (BioGRID) [PMID 22990118]; IQGAP1 (BioGRID) [PMID 31586073]; ITPR1 (BioGRID) [PMID 31586073]; ITPR2 (BioGRID) [PMID 31586073]; JUP (BioGRID) [PMID 31586073]; KCNJ10 (BioGRID) [PMID 31586073]; KCNK3 (IntAct) [PMID 36012204]; KCTD10 (BioGRID) [PMID 31586073]; KDM1A (BioGRID) [PMID 22990118]; KHDRBS1 (BioGRID) [PMID 31586073]; KHSRP (BioGRID) [PMID 31586073]; KIAA1671 (BioGRID) [PMID 31586073]; KIF14 (BioGRID) [PMID 31586073]; KIF23 (IntAct/DIP/BioGRID) [PMID 19468300, 22750944, 31586073]; KIFC3 (BioGRID) [PMID 31586073]; KLHL20 (BioGRID/HPRD) [PMID 14668487, 17395875]; KPNA2 (BioGRID) [PMID 31586073]; KPNB1 (BioGRID) [PMID 22990118, 31586073]; KRI1 (BioGRID) [PMID 31586073]; LACTB (BioGRID) [PMID 31586073]; LAMTOR5 (IntAct/BioGRID) [PMID 23414517]; LARP1 (BioGRID) [PMID 22990118, 31586073]; LARP1B (BioGRID) [PMID 31586073]; LARP4B (BioGRID) [PMID 31586073].
ECT2 interacts with LAS1L (BioGRID) [PMID 22990118]; LCA5L (BioGRID) [PMID 31586073]; LDHA (BioGRID) [PMID 22990118]; LDHB (BioGRID) [PMID 22990118]; LGALS1 (BioGRID) [PMID 31586073]; LIMA1 (BioGRID) [PMID 31586073]; LIMD2 (BioGRID) [PMID 31586073]; LLPH (BioGRID) [PMID 31586073]; LMNA (BioGRID) [PMID 31586073]; LMO7 (BioGRID) [PMID 31586073]; LPCAT1 (BioGRID) [PMID 22990118]; LRPPRC (BioGRID) [PMID 31586073]; LSM4 (BioGRID) [PMID 31586073]; LUC7L3 (BioGRID) [PMID 31586073]; LUZP1 (BioGRID) [PMID 31586073]; LYAR (BioGRID) [PMID 31586073]; LYPD3 (BioGRID) [PMID 31586073]; LYST (BioGRID) [PMID 31586073]; MACF1 (BioGRID) [PMID 31586073]; MACROH2A1 (BioGRID) [PMID 31586073]; MACROH2A2 (BioGRID) [PMID 31586073]; MADD (BioGRID) [PMID 33961781]; MAEA (BioGRID) [PMID 31586073]; MAP7 (BioGRID) [PMID 31586073]; MAPK1 (BioGRID) [PMID 22990118].
ECT2 interacts with MARK3 (BioGRID) [PMID 31586073]; MATR3 (BioGRID) [PMID 31586073]; MBD1 (BioGRID) [PMID 22990118]; MCM6 (BioGRID) [PMID 22990118]; MDC1 (BioGRID) [PMID 31586073]; MED19 (BioGRID) [PMID 31586073]; METTL3 (BioGRID) [PMID 31586073]; MFAP1 (BioGRID) [PMID 31586073]; MICAL3 (BioGRID) [PMID 22990118]; MISP (BioGRID) [PMID 31586073]; MKI67 (BioGRID) [PMID 31586073]; MME (BioGRID) [PMID 31586073]; MOV10 (BioGRID) [PMID 31586073]; MPRIP (BioGRID) [PMID 31586073]; MRPL1 (BioGRID) [PMID 31586073]; MRPL45 (BioGRID) [PMID 31586073]; MRPS22 (BioGRID) [PMID 31586073]; MRPS27 (BioGRID) [PMID 31586073]; MRTO4 (BioGRID) [PMID 31586073]; MSLNL (BioGRID) [PMID 31586073]; MT-CO2 (BioGRID) [PMID 22990118]; MT2A (BioGRID) [PMID 22990118]; MTCH2 (BioGRID) [PMID 31586073]; MTX2 (BioGRID) [PMID 31586073]; MVP (BioGRID) [PMID 31586073].
ECT2 interacts with MYADM (BioGRID) [PMID 31586073]; MYC (IntAct/BioGRID) [PMID 17353931, 29467282, 36424410]; MYCBP2 (BioGRID) [PMID 31586073]; MYH10 (BioGRID) [PMID 31586073]; MYH11 (BioGRID) [PMID 31586073]; MYH14 (BioGRID) [PMID 31586073]; MYH9 (BioGRID) [PMID 31586073]; MYL12A (BioGRID) [PMID 22990118]; MYL12B (BioGRID) [PMID 31586073]; MYL6 (BioGRID) [PMID 31586073]; MYL6B (BioGRID) [PMID 31586073]; MYL9 (BioGRID) [PMID 31586073]; MYO18A (BioGRID) [PMID 31586073]; MYO1A (BioGRID) [PMID 31586073]; MYO1B (BioGRID) [PMID 31586073]; MYO1C (BioGRID) [PMID 31586073]; MYO1D (BioGRID) [PMID 22990118]; MYO1E (BioGRID) [PMID 31586073]; MYO1F (BioGRID) [PMID 31586073]; MYO5B (BioGRID) [PMID 31586073]; MYO5C (BioGRID) [PMID 31586073]; N4BP3 (BioGRID) [PMID 31586073]; NAP1L1 (BioGRID) [PMID 31586073]; NAT10 (BioGRID) [PMID 31586073]; NAV3 (BioGRID) [PMID 31586073].
ECT2 interacts with NAXE (BioGRID) [PMID 31586073]; NCAPD2 (BioGRID) [PMID 31586073]; NCBP1 (BioGRID) [PMID 31586073]; NCK1 (IntAct) [PMID 17474147]; NCL (BioGRID) [PMID 31586073, 32929379]; NEFL (BioGRID) [PMID 31586073]; NEGR1 (BioGRID) [PMID 31586073]; NES (BioGRID) [PMID 31586073]; NEXN (BioGRID) [PMID 31586073]; NIFK (BioGRID) [PMID 31586073]; NIP7 (BioGRID) [PMID 31586073]; NLRP5 (BioGRID) [PMID 31586073]; NOC4L (BioGRID) [PMID 31586073]; NOL6 (BioGRID) [PMID 31586073]; NOLC1 (BioGRID) [PMID 31586073]; NOMO1 (BioGRID) [PMID 22990118]; NOP10 (BioGRID) [PMID 31586073]; NOP2 (BioGRID) [PMID 31586073]; NOP56 (BioGRID) [PMID 31586073]; NOP58 (BioGRID) [PMID 31586073]; NPC2 (BioGRID) [PMID 22990118]; NPEPPS (BioGRID) [PMID 22990118]; NPHP4 (IntAct/BioGRID) [PMID 27173435]; NPM1 (BioGRID) [PMID 31586073, 32929379]; NSRP1 (BioGRID) [PMID 31586073].
ECT2 interacts with NSUN2 (BioGRID) [PMID 31586073]; NUB1 (BioGRID) [PMID 22990118]; NUFIP2 (BioGRID) [PMID 31586073]; NUMA1 (BioGRID) [PMID 22990118, 31586073]; NUP155 (BioGRID) [PMID 31586073]; NUP188 (BioGRID) [PMID 22990118]; NUP210 (BioGRID) [PMID 31586073]; NUP37 (BioGRID) [PMID 31586073]; NUP93 (BioGRID) [PMID 22990118]; NUP98 (BioGRID) [PMID 22990118]; NVL (BioGRID) [PMID 31586073]; OAT (BioGRID) [PMID 31586073]; OFD1 (BioGRID) [PMID 31586073]; OOSP2 (BioGRID) [PMID 22990118]; OR4N4 (BioGRID) [PMID 31586073]; OTUB1 (BioGRID) [PMID 22990118]; OXCT2 (BioGRID) [PMID 31586073]; P4HA1 (BioGRID) [PMID 31586073]; P4HB (BioGRID) [PMID 31586073]; PABPC1 (BioGRID) [PMID 31586073]; PABPC1L (BioGRID) [PMID 31586073]; PABPC1L2A (BioGRID) [PMID 31586073]; PABPC1L2B (BioGRID) [PMID 31586073]; PABPC3 (BioGRID) [PMID 31586073]; PABPC4 (BioGRID) [PMID 31586073].
ECT2 interacts with PABPC4L (BioGRID) [PMID 31586073]; PABPC5 (BioGRID) [PMID 31586073]; PACSIN3 (BioGRID) [PMID 31586073]; PALM2AKAP2 (BioGRID) [PMID 31586073]; PAPSS2 (BioGRID) [PMID 31586073]; PARD3 (BioGRID) [PMID 15254234]; PARD6A (BioGRID/HPRD) [PMID 15254234]; PARK7 (BioGRID) [PMID 31586073]; PARP1 (BioGRID) [PMID 35013556]; PARP4 (BioGRID) [PMID 31586073]; PCBP1 (BioGRID) [PMID 31586073]; PCBP2 (BioGRID) [PMID 31586073]; PCBP3 (BioGRID) [PMID 31586073]; PCOLCE (BioGRID) [PMID 22990118]; PDAP1 (BioGRID) [PMID 31586073]; PDCD6 (BioGRID) [PMID 31586073]; PDCD6IP (BioGRID) [PMID 31586073]; PDHB (BioGRID) [PMID 22990118, 31586073]; PDZD2 (BioGRID) [PMID 31586073]; PDZD9 (BioGRID) [PMID 31586073]; PELO (BioGRID) [PMID 22990118]; PELP1 (BioGRID) [PMID 22990118]; PGAM5 (BioGRID) [PMID 22990118, 31586073]; PHB1 (BioGRID) [PMID 31586073]; PHB2 (BioGRID) [PMID 22990118, 31586073].
ECT2 interacts with PHGDH (BioGRID) [PMID 22990118, 31586073]; PHKA1 (BioGRID) [PMID 31586073]; PHKA2 (BioGRID) [PMID 31586073]; PHLDB2 (BioGRID) [PMID 31586073]; PICALM (BioGRID) [PMID 31586073]; PIGG (BioGRID) [PMID 31586073]; PIK3CB (BioGRID) [PMID 31586073]; PIK3R1 (IntAct) [PMID 17474147]; PKHD1 (BioGRID) [PMID 15254234]; PKM (BioGRID) [PMID 31586073]; PKP2 (BioGRID) [PMID 31586073]; PKP3 (BioGRID) [PMID 31586073]; PLEC (BioGRID) [PMID 31586073]; PLEKHA4 (BioGRID) [PMID 31091453]; PLEKHG3 (BioGRID) [PMID 31586073]; PLK1 (DIP/BioGRID/HPRD) [PMID 16247472, 19468302]; PLK4 (IntAct/DIP) [PMID 20348415]; PLOD1 (BioGRID) [PMID 31586073]; PLS1 (BioGRID) [PMID 31586073]; PLS3 (BioGRID) [PMID 31586073]; PML (BioGRID) [PMID 22990118]; PNMA2 (BioGRID) [PMID 33961781]; PNPLA5 (BioGRID) [PMID 31586073]; POLR1F (BioGRID) [PMID 31586073]; POMP (BioGRID) [PMID 22990118].
ECT2 interacts with POR (BioGRID) [PMID 31586073]; POTEE (BioGRID) [PMID 31586073]; POTEJ (BioGRID) [PMID 31586073]; POTEKP (BioGRID) [PMID 31586073]; PPIB (BioGRID) [PMID 31586073]; PPIL3 (BioGRID) [PMID 31586073]; PPM1G (BioGRID) [PMID 22990118]; PPP1CA (BioGRID) [PMID 22990118, 31586073]; PPP1CB (BioGRID) [PMID 31586073]; PPP1CC (BioGRID) [PMID 31586073]; PPP1R12A (BioGRID) [PMID 31586073]; PPP1R18 (BioGRID) [PMID 22990118, 31586073]; PPP1R9A (BioGRID) [PMID 31586073]; PPP1R9B (BioGRID) [PMID 31586073]; PPP2CA (BioGRID) [PMID 22990118]; PPP3CA (BioGRID) [PMID 31586073]; PPP6R3 (BioGRID) [PMID 22990118]; PRDX1 (BioGRID) [PMID 31586073]; PRDX4 (BioGRID) [PMID 31586073]; PRKCZ (BioGRID/HPRD) [PMID 15254234]; PRKDC (BioGRID) [PMID 31586073]; PRKN (BioGRID) [PMID 35256949]; PRPF19 (BioGRID) [PMID 31586073]; PRPF38A (BioGRID) [PMID 31586073]; PRPF38B (BioGRID) [PMID 31586073].
ECT2 interacts with PRPF6 (BioGRID) [PMID 31586073]; PRPF8 (BioGRID) [PMID 31586073]; PRPH (BioGRID) [PMID 31586073]; PRR12 (BioGRID) [PMID 31586073]; PRXL2B (BioGRID) [PMID 31586073]; PSMA6 (BioGRID) [PMID 22990118]; PSMD1 (BioGRID) [PMID 31586073]; PSMD4 (BioGRID) [PMID 22990118]; PSME3 (BioGRID) [PMID 31586073, 35271311]; PTCD2 (BioGRID) [PMID 31586073]; PTPN1 (BioGRID) [PMID 31586073]; PUF60 (BioGRID) [PMID 31586073]; PUS1 (BioGRID) [PMID 22990118]; PWP1 (BioGRID) [PMID 31586073]; PWP2 (BioGRID) [PMID 31586073]; RAB12 (BioGRID) [PMID 31586073]; RAB5C (BioGRID) [PMID 31586073]; RAC1 (BioGRID) [PMID 32929379]; RACGAP1 (IntAct/DIP/BioGRID/HPRD) [PMID 18201571, 19468300, 19468302, 22750944, 25068414, 25486482 and 1 more]; RACK1 (BioGRID) [PMID 22990118, 31586073]; RAD18 (BioGRID) [PMID 22990118]; RAI14 (BioGRID) [PMID 31586073]; RALGAPA2 (BioGRID) [PMID 31586073]; RARA (BioGRID) [PMID 31586073, 32929379]; RBBP4 (BioGRID) [PMID 31586073].
ECT2 interacts with RBM14 (BioGRID) [PMID 31586073]; RBM17 (BioGRID) [PMID 31586073]; RBM23 (BioGRID) [PMID 31586073]; RBM45 (IntAct/BioGRID) [PMID 26496610]; RBM47 (BioGRID) [PMID 31586073]; RBM8A (BioGRID) [PMID 31586073]; RBMX (BioGRID) [PMID 31586073]; RBMXL1 (BioGRID) [PMID 31586073]; RBMXL2 (BioGRID) [PMID 31586073]; RBMXL3 (BioGRID) [PMID 31586073]; RCC2 (BioGRID) [PMID 31586073]; RFC2 (BioGRID) [PMID 22990118]; RFC3 (BioGRID) [PMID 31586073]; RFC4 (BioGRID) [PMID 31586073]; RFC5 (BioGRID) [PMID 22990118, 31586073]; RFWD3 (BioGRID) [PMID 31586073]; RFX5 (BioGRID) [PMID 31586073]; RHOA (BioGRID) [PMID 31871319]; RHOB (BioGRID) [PMID 31871319, 34079125]; RHOC (BioGRID) [PMID 31586073]; RHOG (HPRD) [PMID 12376551]; RIC8A (BioGRID) [PMID 31586073]; RIPK4 (IntAct/BioGRID) [PMID 26972000]; RNF123 (BioGRID) [PMID 29676528]; RNF14 (BioGRID) [PMID 22990118].
ECT2 interacts with RNPS1 (BioGRID) [PMID 31586073]; ROGDI (BioGRID) [PMID 31586073]; RPAP2 (BioGRID) [PMID 35271311]; RPF2 (BioGRID) [PMID 31586073]; RPGRIP1L (IntAct/BioGRID) [PMID 26638075, 27173435]; RPL10 (BioGRID) [PMID 31586073]; RPL10A (BioGRID) [PMID 31586073]; RPL10L (BioGRID) [PMID 31586073]; RPL11 (BioGRID) [PMID 31586073]; RPL12 (BioGRID) [PMID 31586073]; RPL13 (BioGRID) [PMID 31586073]; RPL13A (BioGRID) [PMID 31586073]; RPL14 (BioGRID) [PMID 31586073]; RPL15 (BioGRID) [PMID 31586073]; RPL17 (BioGRID) [PMID 31586073]; RPL18 (BioGRID) [PMID 31586073]; RPL18A (BioGRID) [PMID 31586073]; RPL19 (BioGRID) [PMID 31586073]; RPL21 (BioGRID) [PMID 31586073]; RPL22 (BioGRID) [PMID 31586073]; RPL23 (BioGRID) [PMID 31586073]; RPL23A (BioGRID) [PMID 31586073]; RPL24 (BioGRID) [PMID 31586073]; RPL26 (BioGRID) [PMID 31586073]; RPL26L1 (BioGRID) [PMID 31586073, 33961781].
ECT2 interacts with RPL27 (BioGRID) [PMID 31586073]; RPL28 (BioGRID) [PMID 31586073]; RPL29 (BioGRID) [PMID 31586073]; RPL3 (BioGRID) [PMID 31586073]; RPL31 (BioGRID) [PMID 31586073]; RPL32 (BioGRID) [PMID 31586073]; RPL34 (BioGRID) [PMID 31586073]; RPL35 (BioGRID) [PMID 31586073]; RPL35A (BioGRID) [PMID 31586073]; RPL36 (BioGRID) [PMID 31586073]; RPL36AL (BioGRID) [PMID 31586073]; RPL38 (BioGRID) [PMID 31586073]; RPL3L (BioGRID) [PMID 31586073]; RPL4 (BioGRID) [PMID 31586073]; RPL5 (BioGRID) [PMID 31586073]; RPL6 (BioGRID) [PMID 31586073, 32929379]; RPL7 (BioGRID) [PMID 31586073]; RPL7A (BioGRID) [PMID 31586073]; RPL8 (BioGRID) [PMID 31586073]; RPL9 (BioGRID) [PMID 31586073]; RPL9P7 (BioGRID) [PMID 31586073]; RPL9P8 (BioGRID) [PMID 31586073]; RPLP0 (BioGRID) [PMID 31586073]; RPLP0P6 (BioGRID) [PMID 31586073]; RPLP1 (BioGRID) [PMID 31586073].
ECT2 interacts with RPLP2 (BioGRID) [PMID 31586073]; RPN1 (BioGRID) [PMID 22990118, 31586073]; RPS10 (BioGRID) [PMID 31586073]; RPS10P5 (BioGRID) [PMID 31586073]; RPS11 (BioGRID) [PMID 31586073]; RPS12 (BioGRID) [PMID 31586073]; RPS13 (BioGRID) [PMID 31586073]; RPS14 (BioGRID) [PMID 31586073]; RPS15 (BioGRID) [PMID 31586073]; RPS15A (BioGRID) [PMID 31586073]; RPS16 (BioGRID) [PMID 31586073]; RPS17 (BioGRID) [PMID 31586073]; RPS18 (BioGRID) [PMID 31586073]; RPS19 (BioGRID) [PMID 31586073]; RPS2 (BioGRID) [PMID 31586073]; RPS20 (BioGRID) [PMID 22990118, 31586073]; RPS21 (BioGRID) [PMID 31586073]; RPS23 (BioGRID) [PMID 31586073]; RPS24 (BioGRID) [PMID 31586073]; RPS26P11 (BioGRID) [PMID 31586073]; RPS27 (BioGRID) [PMID 31586073]; RPS27L (BioGRID) [PMID 31586073]; RPS28 (BioGRID) [PMID 31586073]; RPS29 (BioGRID) [PMID 31586073]; RPS3 (BioGRID) [PMID 31586073].
ECT2 interacts with RPS3A (BioGRID) [PMID 31586073]; RPS4X (BioGRID) [PMID 31586073]; RPS4Y1 (BioGRID) [PMID 31586073]; RPS4Y2 (BioGRID) [PMID 31586073]; RPS5 (BioGRID) [PMID 31586073]; RPS6 (BioGRID) [PMID 31586073]; RPS7 (BioGRID) [PMID 31586073]; RPS8 (BioGRID) [PMID 31586073]; RPS9 (BioGRID) [PMID 31586073]; RPSA (BioGRID) [PMID 31586073]; RRP12 (BioGRID) [PMID 31586073]; RRP1B (BioGRID) [PMID 31586073]; RRP8 (BioGRID) [PMID 31586073]; RRP9 (BioGRID) [PMID 31586073]; RSL1D1 (BioGRID) [PMID 31586073]; RUVBL1 (BioGRID) [PMID 31586073]; S100A10 (BioGRID) [PMID 31586073]; SAMD1 (IntAct/BioGRID) [PMID 26496610]; SAMM50 (BioGRID) [PMID 31586073]; SCRIB (BioGRID) [PMID 31586073]; SEC13 (BioGRID) [PMID 31586073]; SEC16A (BioGRID) [PMID 31586073]; SEPTIN2 (BioGRID) [PMID 31586073]; SERBP1 (BioGRID) [PMID 31586073]; SERINC3 (BioGRID) [PMID 31586073].
ECT2 interacts with SF3B1 (BioGRID) [PMID 31586073]; SF3B2 (BioGRID) [PMID 31586073]; SF3B3 (BioGRID) [PMID 31586073]; SHFL (BioGRID) [PMID 31586073]; SHMT2 (BioGRID) [PMID 31586073]; SIRT1 (BioGRID) [PMID 22990118, 31502386, 32929379]; SKA3 (IntAct/BioGRID) [PMID 26496610]; SKP1 (BioGRID) [PMID 31586073]; SLC16A8 (BioGRID) [PMID 31586073]; SLC1A5 (BioGRID) [PMID 22990118]; SLC22A25 (BioGRID) [PMID 31586073]; SLC25A10 (BioGRID) [PMID 22990118]; SLC25A11 (BioGRID) [PMID 22990118]; SLC2A12 (BioGRID) [PMID 31586073]; SLC3A2 (BioGRID) [PMID 31586073]; SLFN11 (BioGRID) [PMID 22990118]; SMARCA5 (BioGRID) [PMID 31586073]; SMN1 (BioGRID) [PMID 31586073]; SMN2 (BioGRID) [PMID 31586073]; SNRNP200 (BioGRID) [PMID 22990118, 31586073]; SNRNP40 (BioGRID) [PMID 31586073]; SNRNP70 (BioGRID) [PMID 31586073]; SNRPD3 (BioGRID) [PMID 31586073]; SNU13 (BioGRID) [PMID 31586073]; SOAT1 (BioGRID) [PMID 31586073].
ECT2 interacts with SON (BioGRID) [PMID 31586073]; SPAG9 (BioGRID) [PMID 31586073]; SPANXN2 (BioGRID) [PMID 33961781]; SPATA22 (BioGRID) [PMID 22990118]; SPDEF (BioGRID) [PMID 31586073]; SPECC1 (BioGRID) [PMID 31586073]; SPECC1L (BioGRID) [PMID 31586073]; SPTAN1 (BioGRID) [PMID 31586073]; SPTB (BioGRID) [PMID 31586073]; SPTBN1 (BioGRID) [PMID 31586073]; SPTBN2 (BioGRID) [PMID 31586073]; SPTBN4 (BioGRID) [PMID 31586073]; SPTLC1 (BioGRID) [PMID 31586073]; SQSTM1 (BioGRID) [PMID 31586073]; SREK1 (BioGRID) [PMID 31586073]; SRP68 (BioGRID) [PMID 31586073]; SRPK1 (BioGRID) [PMID 31586073]; SRPK2 (BioGRID) [PMID 26167880]; SRRM1 (BioGRID) [PMID 31586073]; SRRM2 (BioGRID) [PMID 31586073]; SRRT (BioGRID) [PMID 31586073]; SRSF1 (BioGRID) [PMID 22990118, 31586073]; SRSF2 (BioGRID) [PMID 31586073]; SRSF3 (BioGRID) [PMID 31586073]; SRSF5 (BioGRID) [PMID 31586073, 32929379].
ECT2 interacts with SRSF6 (BioGRID) [PMID 31586073]; SRSF7 (BioGRID) [PMID 31586073]; SRSF8 (BioGRID) [PMID 31586073]; SRSF9 (BioGRID) [PMID 31586073]; SSRP1 (BioGRID) [PMID 31586073]; STAG3 (BioGRID) [PMID 31586073]; STK36 (BioGRID) [PMID 33961781]; STOML2 (BioGRID) [PMID 22990118]; STRAP (BioGRID) [PMID 22990118]; STRN (BioGRID) [PMID 22990118]; SUCLG1 (BioGRID) [PMID 22990118]; SUCLG2 (BioGRID) [PMID 22990118]; SUPT16H (BioGRID) [PMID 31586073]; SVIL (BioGRID) [PMID 31586073]; SYNCRIP (BioGRID) [PMID 31586073]; SYNPO (BioGRID) [PMID 31586073]; TAF2 (BioGRID) [PMID 31586073]; TBC1D2B (BioGRID) [PMID 22990118]; TBL3 (BioGRID) [PMID 31586073]; TCOF1 (BioGRID) [PMID 22990118, 31586073]; TECR (BioGRID) [PMID 31586073]; TERF2IP (BioGRID) [PMID 34079125]; TFAM (BioGRID) [PMID 31586073]; TFDP2 (BioGRID) [PMID 31586073]; THAP11 (BioGRID) [PMID 22990118].
ECT2 interacts with THRAP3 (BioGRID) [PMID 31586073]; TIPARP (BioGRID) [PMID 35439318]; TJP1 (BioGRID) [PMID 31586073]; TJP2 (BioGRID) [PMID 31586073]; TMA16 (BioGRID) [PMID 31586073]; TMA7 (BioGRID) [PMID 31586073]; TMOD2 (BioGRID) [PMID 31586073]; TMOD3 (BioGRID) [PMID 31586073]; TMPO (BioGRID) [PMID 31586073]; TNFRSF21 (BioGRID) [PMID 31586073]; TNNI3K (BioGRID) [PMID 31586073]; TNPO1 (BioGRID) [PMID 31586073]; TNRC6B (BioGRID) [PMID 31586073]; TOP1 (BioGRID) [PMID 31586073]; TOP1MT (BioGRID) [PMID 31586073]; TOP2A (BioGRID) [PMID 31586073]; TOP2B (BioGRID) [PMID 31586073]; TP53 (BioGRID) [PMID 22990118]; TPM1 (BioGRID) [PMID 31586073]; TPM2 (BioGRID) [PMID 31586073]; TPM3 (BioGRID) [PMID 31586073]; TPM4 (BioGRID) [PMID 31586073]; TPRN (BioGRID) [PMID 31586073]; TRA2B (BioGRID) [PMID 31586073]; TRAP1 (BioGRID) [PMID 31586073].
ECT2 interacts with TRIM27 (BioGRID) [PMID 31586073]; TRIM28 (BioGRID) [PMID 31586073]; TRIM32 (BioGRID) [PMID 31586073]; TRIM4 (BioGRID) [PMID 31586073]; TRIM67 (BioGRID) [PMID 36215168]; TRIM7 (BioGRID) [PMID 31586073]; TRIM75 (BioGRID) [PMID 31586073]; TRIP12 (BioGRID) [PMID 32929379]; TRIP13 (BioGRID) [PMID 22990118]; TRRAP (BioGRID) [PMID 31586073]; TSPAN10 (BioGRID) [PMID 31586073]; TUBA1A (BioGRID) [PMID 25486481, 32929379]; TUFM (BioGRID) [PMID 31586073]; U2AF1 (BioGRID) [PMID 31586073]; U2AF2 (BioGRID) [PMID 31586073]; UBB (BioGRID) [PMID 22990118]; UBE2O (BioGRID) [PMID 22990118]; UBE3C (BioGRID) [PMID 22990118]; UNC13B (BioGRID) [PMID 22990118]; UPF1 (BioGRID) [PMID 31586073]; USP10 (BioGRID) [PMID 31586073]; USP11 (BioGRID) [PMID 22990118]; USP6NL (BioGRID) [PMID 31586073]; USP7 (BioGRID) [PMID 32929379]; USP9X (BioGRID) [PMID 22990118, 31586073].
ECT2 interacts with USP9Y (BioGRID) [PMID 31586073]; UTP15 (BioGRID) [PMID 31586073]; UTP20 (BioGRID) [PMID 31586073]; UTP4 (BioGRID) [PMID 31586073]; VDAC1 (BioGRID) [PMID 31586073]; VDAC2 (BioGRID) [PMID 22990118, 31586073]; VDAC3 (BioGRID) [PMID 31586073]; VIM (BioGRID) [PMID 31586073]; VPS13C (BioGRID) [PMID 31586073]; VPS36 (BioGRID) [PMID 31586073]; WDHD1 (BioGRID) [PMID 22990118]; WDR1 (BioGRID) [PMID 31586073]; WDR18 (BioGRID) [PMID 31586073]; WDR33 (BioGRID) [PMID 31586073]; WDR36 (BioGRID) [PMID 31586073]; WDR43 (BioGRID) [PMID 31586073]; WDR5 (BioGRID) [PMID 25666610]; WDR59 (BioGRID) [PMID 31586073]; WDR6 (BioGRID) [PMID 31586073]; XPOT (BioGRID) [PMID 22990118]; XRCC5 (BioGRID) [PMID 22990118, 31586073]; XRCC6 (BioGRID) [PMID 22990118, 31586073]; XRN2 (BioGRID) [PMID 31586073]; YBX1 (BioGRID) [PMID 31586073]; YBX2 (BioGRID) [PMID 31586073].
ECT2 interacts with YBX3 (BioGRID) [PMID 31586073]; YWHAB (BioGRID) [PMID 22990118]; YWHAH (IntAct/BioGRID) [PMID 31586073, 36931259]; YWHAZ (BioGRID) [PMID 22990118]; ZBP1 (BioGRID) [PMID 31586073]; ZC3HAV1 (BioGRID) [PMID 31586073]; ZKSCAN8 (BioGRID) [PMID 33961781]; ZMAT4 (BioGRID) [PMID 31586073]; ZNF142 (BioGRID) [PMID 31586073]; ZRANB1 (BioGRID) [PMID 35944360].
ECT2 is in a complex with KIF23 (CORUM) [PMID 16236794]; RACGAP1 (CORUM) [PMID 16236794].